protein serine/threonine kinase activator activity
Gallus gallus, Gene Ontology annotations

Binds to and increases the activity of a protein serine/threonine kinase.

Identifier: GO:0043539
Synonyms: protein ser/thr kinase activator activity
Parent terms: is a protein kinase activator activity
Child terms with annotated genes: cyclin-dependent protein serine/threonine kinase activator activity (9)
Aspect: molecular function
Evidence codes: IBA biological aspect of ancestor; IEA electronic annotation; ISS sequence or structural similarity

Genes annotated directly (5):
- CCND1 (cyclin D1): enables, ISS
- MTCP1 (mature T cell proliferation 1): enables, IEA; IBA
- NBN (nibrin): enables, IEA; ISS
- STRADA (STE20-related kinase adaptor alpha): enables, IEA; IBA
- STRADB (STE20-related kinase adaptor beta): enables, IEA; IBA

Genes annotated directly: enables, IEA (23):
TAB1, TNKS1BP1, GCN1, SAV1, MAP3K13, MAPRE3, MOB1A, CCDC88A, TF, TOPBP1, CCND3, AXIN1, MAP2K1, SPRY2, CDK5R1, CALM1, MAP3K12, DAB2IP, RAD50, ABL1, FERMT2, ALS2, MLST8

Genes annotated directly: enables, IBA (9):
- DBF4 (DBF4 zinc finger)
- DBF4B (DBF4 zinc finger B)
- DELE (death ligand signal enhancer)
- ETAA1 (Ewing tumor associated antigen 1)
- FAM20A (FAM20A, golgi associated secretory pathway pseudokinase)
- IFT27 (intraflagellar transport 27)
- PARP6 (poly(ADP-ribose) polymerase family member 6)
- PARP8 (poly(ADP-ribose) polymerase family member 8)
- SAMD15 (sterile alpha motif domain containing 15)

Genes annotated directly: enables, IBA; IEA (4):
PARP16, IGF2, TPX2, CAB39

Further genes annotated to more specific terms (7):
CKS2, CKS1B, CDK5R2, MNAT1, CCNK, CCNT1, CCNT2
